microRNA: hsa-miR-122
Species: Homo sapiens
Database: miRecords validated targets

Validated targets (55):
- AACS (acetoacetyl-CoA synthetase): PMID 19296470
- ADAM17 (ADAM metallopeptidase domain 17): PMID 19296470
- AKT3 (AKT serine/threonine kinase 3): PMID 19296470
- ALDOA (aldolase, fructose-bisphosphate A): PMID 19296470
- ANK2 (ankyrin 2): PMID 19296470
- ANXA11 (annexin A11): PMID 19296470
- AP3M2 (adaptor related protein complex 3 subunit mu 2): PMID 19296470
- ATP11A (ATPase phospholipid transporting 11A): PMID 19296470
- ATP1A2 (ATPase Na+/K+ transporting subunit alpha 2): PMID 19296470
- BACH2 (BACH transcriptional regulator 2): PMID 19296470
- BCL2L2 (BCL2 like 2): PMID 18692484
- CCNG1 (cyclin G1): PMID 17616664
- CLDN18 (claudin 18): PMID 19296470
- CLIC4 (CLIC family member 4): PMID 20842632
- CS (citrate synthase): PMID 19296470
- CTCF (CCCTC-binding factor): PMID 20842632
- CUX1 (cut like homeobox 1): PMID 20842632
- DSTYK (dual serine/threonine and tyrosine protein kinase): PMID 19296470
- DUSP2 (dual specificity phosphatase 2): PMID 19296470
- EGLN3 (egl-9 family hypoxia inducible factor 3): PMID 19296470
- ENTPD4 (ectonucleoside triphosphate diphosphohydrolase 4): PMID 19296470
- FAM117B (family with sequence similarity 117 member B): PMID 19296470
- FOXJ3 (forkhead box J3): PMID 19296470
- FOXP1 (forkhead box P1): PMID 19296470
- FUNDC2 (FUN14 domain containing 2): PMID 19296470
- G6PC3 (glucose-6-phosphatase catalytic subunit 3): PMID 19296470
- GALNT10 (polypeptide N-acetylgalactosaminyltransferase 10): PMID 19296470
- LAMC1 (laminin subunit gamma 1): PMID 20842632
- MAP3K12 (mitogen-activated protein kinase kinase kinase 12): PMID 20842632
- MAP3K3 (mitogen-activated protein kinase kinase kinase 3): PMID 20842632
- MAPK11 (mitogen-activated protein kinase 11): PMID 19296470
- MARK1 (microtubule affinity regulating kinase 1): PMID 20842632
- MECP2 (methyl-CpG binding protein 2): PMID 19296470
- MEP1A (meprin A subunit alpha): PMID 19296470
- NCAM1 (neural cell adhesion molecule 1): PMID 19296470
- NDRG3 (NDRG family member 3): PMID 21725618
- NFATC1 (nuclear factor of activated T cells 1): PMID 19296470
- NFATC2IP (nuclear factor of activated T cells 2 interacting protein): PMID 19296470
- NUMBL (NUMB like endocytic adaptor protein): PMID 19296470
- OSMR (oncostatin M receptor): PMID 19296470
- PALM (paralemmin): PMID 19296470
- PRDXII: PMID 20859956
- RAB11FIP1 (RAB11 family interacting protein 1): PMID 19296470
- RAB6B (RAB6B, member RAS oncogene family): PMID 19296470
- RABIF (RAB interacting factor): PMID 19296470
- RAD21 (RAD21 cohesin complex component): PMID 20842632
- SLC7A1 (solute carrier family 7 member 1): PMID 19296470
- SLC7A11 (solute carrier family 7 member 11): PMID 19296470
- TBX19 (T-box transcription factor 19): PMID 19296470
- TPD52L2 (TPD52 like 2): PMID 19296470
- TRIB1 (tribbles pseudokinase 1): PMID 19296470
- TTYH3 (tweety family member 3): PMID 19296470
- UBAP2 (ubiquitin associated protein 2): PMID 19296470
- VAV3 (vav guanine nucleotide exchange factor 3): PMID 20842632
- XPO6 (exportin 6): PMID 19296470
